# diffuse midline glioma, H3 K27-altered

Organism: Xenopus tropicalis
Source: Alliance of Genome Resources disease annotations
Evidence codes: IEA electronic annotation

A histone mutated tumor that is characterized by loss of histone H3 p.K28me3 (K27me3) methylation and located throughout the midline structures of the central nervous system. Methylation loss may be due to p.K28M (K27M) mutation in one of the histone H3 isoforms (H3.1, H3.2, or H3.3), overexpression of EZHIP, or mutation of the EGFR gene.

Associated genes (3):
- h3-3b (H3.3 histone B): implicated via orthology, IEA based on His3.3A (Dme)
- vgll2 (vestigial like family member 2): implicated via orthology, IEA based on vg (Dme)
- vgll3 (vestigial like family member 3): implicated via orthology, IEA based on vg (Dme)

Identifier: DOID:0080684
Parent terms: is a high grade glioma
